# glycine serine biosynthesis

Organism: Homo sapiens
Source: Biocyc, Enrichment Map gene sets

Genes (2):
- SHMT1 (serine hydroxymethyltransferase 1)
- SHMT2 (serine hydroxymethyltransferase 2)

Identifier: GLYSYN-PWY
